Acute myeloblastic leukemia type 6
Homo sapiens, Enrichr library Rare Diseases AutoRIF Gene Lists

Set type: genes associated with a disease
Resource: https://amp.pharm.mssm.edu/geneshot/

Genes (100):
ABO, ADM, AIDA, ASXL1, BAD, BAX, BCL2, BCL2L1, BCR, CA2, CASP3, CBFB, CBL, CD14, CD19, CD2, CD33, CD34, CD38, CD4, CD40, CD5, CD7, CD80, CD86,
CDK4, CDK6, CDKN1A, CDKN1B, CDKN2A, CEBPA, CR1, CR2, CSF3R, DEK, DNMT3A, EFS, EPO, ETV6, EZH2, F3, FAS, FGFR1, FLT3, G6PD, GALE, GAN, GATA1, GATA2, HLA-A,
HOXA9, HPRT1, HRAS, ICAM1, IDH1, IDH2, INS, JAK2, KIT, KRAS, LIF, LYN, MAG, MCL1, MDM2, MMUT, MPL, MPO, MYB, MYC, MYH11, NF1, NPM1, NQO1, NRAS,
NRM, NUP98, PML, PTPN11, PTPN6, PTS, RARA, REN, RUNX1, RUNX1T1, SCT, SRC, SRSF2, STAT3, SYK, TET2, TF, TG, TLR2, TNF, TOP2A, TP53, TTPA, VDR, WT1
